Organism: Homo sapiens
Source: Harmonizome dataset GeneSigDB Published Gene Signatures
Set type: PubMedID
Association: gene-PubMedID associations by PubMedID of publication reporting gene signature
Measurement: association by data aggregation

Genes (1016):
AANAT, ABCA1, ABCF3, ACAA1, ACADL, ACADS, ACAN, ACKR1, ACOT8, ACSL3, ACSL4, ACSL6, ACTL6B, ACTR2, ACTR3, ACVR1, ACVR1B, ADAM18, ADAM23, ADAM8, ADAM9, ADAMTS3, ADGRB3, ADGRL2, ADSS2,
AGL, AGR2, AHCY, AHCYL1, AHSA1, AKAP11, AKAP13, AKAP3, AKT2, ALAS2, ALDH3A2, ALDH5A1, ALDOA, ALDOC, ALG3, AMD1, AMY2A, ANAPC10, ANGPT1, ANKRD1, ANXA1, ANXA13, AP2A2, AP3B2, AP3S1,
AP3S2, APBA3, APOBEC1, APOC1, APOM, APRT, AQP2, AQP3, AR, ARFGEF2, ARFIP1, ARFRP1, ARG1, ARHGAP35, ARHGAP6, ARHGDIA, ARID4A, ARL1, ARL4D, ARL6IP5, ARPC4, ARVCF, ASCC3, ASTN1, ATG5,
ATP5F1B, ATP5F1E, ATP5MC3, ATP5ME, ATP5MF, ATP5PB, ATP5PF, ATP6V0B, ATP6V0D1, ATP8B1, ATP9B, ATRX, ATXN2, AXL, BAG2, BANF1, BATF, BAZ2B, BCAS2, BCKDK, BET1, BGLAP, BIN1, BIRC5, BLOC1S6,
BMX, BPHL, BRD1, BRD2, BTAF1, BTBD6, C1D, CA1, CA3, CA6, CACNA1A, CACYBP, CALCR, CALM2, CALU, CAMK1, CAMK2B, CAPN1, CAPNS1, CASK, CASP7, CASP8, CASP8AP2, CASR, CAST,
CAT, CBFB, CBL, CBX6, CCHCR1, CCL2, CCL22, CCL25, CCN2, CCN6, CCNA2, CCNC, CCNG2, CCNT1, CCNT2, CCT3, CCT8L2, CD151, CD180, CD226, CD2AP, CD2BP2, CD300A, CD58, CDC34,
CDC40, CDC42EP1, CDH1, CDH11, CDH13, CDK1, CDK20, CDK2AP1, CDK8, CDK9, CDKN1B, CDO1, CDS1, CEACAM1, CELF3, CENPI, CEP250, CEP43, CES1, CETN3, CFI, CGA, CGGBP1, CHAF1A, CHDH,
CHML, CHODL, CHPT1, CHST10, CINP, CIZ1, CKLF, CKS1B, CLC, CLCN5, CLDN11, CLDN15, CLDN9, CLEC4A, CLGN, CLIC2, CLIP1, CLK1, CLK2, CLPP, CLPTM1, CMAS, CNBD2, CNGA1, CNGB1,
CNIH1, CNOT9, COCH, COL10A1, COL13A1, COL5A1, COL9A1, COPZ2, COX17, COX6C, COX7C, COXFA4, CPA3, CPNE3, CPSF2, CR1, CRCT1, CREBL2, CREG1, CRHR1, CRIPT, CRISP2, CRYZ, CSF2RB, CSNK1G2,
CSPG4, CSTF2, CTBS, CTH, CTNNA1, CTNNA2, CTSZ, CUL7, CXCL1, CXCL14, CXCL6, CXCR4, CXXC1, CYC1, CYLC2, DAG1, DAPK3, DCLK1, DCTN1, DDAH1, DDX21, DDX3X, DDX4, DDX56, DEK,
DEPDC7, DGCR2, DGCR6L, DICER1, DISC1, DKK1, DMP1, DNAJB9, DNAJC25, DNM1, DNM1L, DOCK1, DPM1, DPM2, DPT, DPYD, DRG2, DTX1, DXO, ECT2, EEF2, EFEMP1, EGF, EHD2, EIF2AK2,
EIF2S2, EIF3M, EIF4G1, EIF4G3, EIF5A, ELF1, ELF2, ELK3, EML2, ENG, ENO1, ENO2, ENO3, ENPP1, ENPP3, ENTPD3, EPHB4, EPS8, ERBB2, ERBB3, ERCC1, ERCC3, ESF1, ESM1, EVI2B,
EXOG, EXTL2, EXTL3, EYA4, F2, F2RL3, FABP5, FAH, FAM3A, FAM3C, FAM89B, FARSB, FBN1, FBXL7, FBXO9, FEZ1, FGF13, FGFR4, FGR, FIBP, FKBP4, FLII, FLNB, FLRT3, FMO2,
FMR1, FNTA, FOSL1, FOXD1, FRAT1, FYB1, FZD1, FZD7, G3BP1, GABPA, GABRA1, GADD45A, GADD45G, GAGE12F, GALC, GALNT3, GALNT7, GAMT, GATA3, GBE1, GBP2, GCAT, GCDH, GCFC2, GCK,
GCM1, GCM2, GCSH, GDF5, GDI1, GEM, GET1, GGH, GHITM, GK, GLRX3, GMFB, GMIP, GNAI1, GNAI2, GNAI3, GNAT1, GNAT2, GNB5, GOLGA4, GOLGA7, GOLGB1, GPC6, GPD1, GPR183,
GPR55, GPR65, GPR85, GPSM2, GRB14, GRIN2D, GRN, GSS, GSTT1, GTF2F2, GTF2H2, H2BC5, H3-3A, H6PD, HACL1, HADHA, HAO1, HAT1, HCP5, HCRTR1, HDAC2, HDGF, HERC3, HESX1, HEXA,
HFE, HGD, HGS, HIC1, HIRA, HK3, HLA-C, HLA-DOB, HMGA1, HMGA2, HMGB2, HMGCS1, HMGCS2, HMGN1, HNRNPA2B1, HNRNPDL, HNRNPH2, HNRNPUL1, HOXB6, HPRT1, HS3ST3A1, HSD17B2, HSD17B6, HSP90AB1, HSPA1A,
HSPA1L, HSPA4L, HSPBP1, HTATIP2, HTR2B, ID1, IDE, IDH3G, IDO1, IFIT1, IFRD1, IFT46, IGFBP1, IGFBP6, IGHG3, IGHMBP2, IK, IKBKG, IL11RA, IL13RA2, IL2RB, IL6ST, IMPDH1, IMPDH2, INSL4,
IRF4, IRF7, ITGA3, ITGAE, ITGB1BP1, ITGB3BP, ITGB8, ITM2C, ITSN2, IVNS1ABP, JAG1, JMJD8, JUN, KALRN, KATNB1, KCNA5, KCNC1, KCNJ3, KCNJ4, KIF11, KIF1A, KIF1C, KIF5A, KIF5C, KIN,
KLF2, KLF9, KLHL2, KPTN, KRT20, KRT31, KTN1, KYAT1, LAG3, LAMC2, LAMC3, LAMP2, LAMP3, LAMTOR3, LAP3, LAT, LDHB, LDLRAD4, LEPROT, LFNG, LGALS3BP, LIF, LILRB4, LINC00852, LMNB1,
LMNB2, LPAR6, LSM5, LTBP1, LUM, MAEA, MAF, MAFB, MAGEA2, MAN1B1, MAN2A1, MAP2K3, MAP2K4, MAP3K8, MAP4K3, MAP4K5, MAPK6, MAPK8IP1, MAPRE3, MARCKS, MAT2B, MATN2, MATR3, MBOAT7, MCM5,
MCM7, MDM2, ME1, MED13, MEIS2, MEOX2, MEST, MFNG, MGAT2, MGAT4A, MKRN3, MLF2, MLLT11, MLLT3, MMP2, MMP25, MMP9, MNDA, MPDZ, MPRIP, MRPL33, MRPS30, MSH2, MTCP1, MTREX,
MTRR, MTTP, MYBL2, MYCBP, MYF6, MYL4, MYO1C, MYO1F, MYO7A, N4BP2L1, N4BP2L2, NAGK, NAMPT, NAT1, NAT2, NBEA, NDUFA1, NDUFB1, NDUFB5, NDUFS1, NDUFS5, NDUFS6, NDUFS8, NDUFV1, NEAT1,
NEFM, NEK1, NEO1, NEUROD2, NFAT5, NFE2L3, NFIC, NFKBIL1, NFYB, NHLH1, NIPSNAP1, NKX2-5, NMBR, NME2, NME8, NOS3, NOTCH3, NOVA2, NPR2, NPTX2, NR1H2, NR1H4, NR2F1, NR2F2, NRBP1,
NRP1, NUBP2, NUCB2, NUDC, NUMA1, NUP50, NUP88, NXF1, OARD1, OCLN, ODC1, OGDH, OPN3, OPTN, OSGIN2, OTUD4, P2RX4, P2RY6, P4HA1, P4HB, PA2G4, PAAF1, PABPN1, PAGE1, PAH,
PAIP1, PALM2AKAP2, PANK3, PART1, PCNA, PCSK2, PCYT1B, PCYT2, PDAP1, PDCD10, PDE1B, PDE7A, PDIA4, PDLIM5, PDZK1, PER2, PEX10, PEX14, PFDN4, PFN2, PGD, PGK1, PHF6, PHLDA3, PIAS2,
PIBF1, PIGK, PIK3CB, PIK3R3, PIN1, PIP5K1A, PIPOX, PKIA, PLA2G7, PLAA, PLAAT1, PLCL2, PLD3, PLEC, PLIN3, PLK1, PLOD2, PLPBP, PLPP2, PLS3, PLXNA3, PMAIP1, PMF1, PMS1, PMVK,
POLR2C, POLR2H, POLR3A, PON3, POU3F4, PPAT, PPBP, PPFIBP1, PPIL4, PPP1CA, PPP1CB, PRDX2, PRDX3, PRKAG2, PRKAR1A, PRKAR2B, PRNP, PRP4K, PRPF18, PRPF3, PRRG1, PSG2, PSIP1, PSMA3, PSMC3,
PSMC6, PSMD10, PSMD13, PSMD2, PSORS1C2, PTDSS1, PTEN, PTER, PTGER2, PTGER3, PTH1R, PTPN12, PTPRC, PTS, PXDN, PZP, QPRT, RAB18, RAB1A, RAB23, RAB2A, RAB32, RAB35, RAB36, RAB5A,
RABAC1, RABGGTB, RAD23B, RAD51C, RAD54L, RANGAP1, RAP1A, RAPGEF5, RARB, RASL10A, RASSF7, RBM10, RCL1, RCN2, RECK, RECQL, REEP3, REL, RFC3, RFX5, RGS17, RGS2, RGS3, RGS6, RGS9,
RHAG, RHBDD3, RHOC, RLN1, RNASE4, RNASEH2A, RND3, RNF13, RNF14, RNF34, RNF6, RNGTT, ROBO1, ROR1, RPIA, RPL23, RPL29, RPL3, RPL36AL, RPL9, RPS13, RPS15, RPS21, RPS23, RREB1,
RRM2B, RRP9, RUNX1T1, RXRA, S100A3, SAA1, SACS, SAE1, SAFB, SAP30, SART1, SBF1, SCG2, SDC4, SDCBP, SEC14L1, SEC23IP, SEC24C, SEC61G, SEC63, SELP, SEMA3B, SEMA3C, SERPINB2, SERPINH1,
SERPINI1, SF3B2, SFN, SFSWAP, SFTPB, SGCD, SGCG, SH3BGRL, SH3BGRL3, SHOC2, SIGMAR1, SLC11A2, SLC15A2, SLC22A2, SLC24A1, SLC25A1, SLC25A10, SLC35A2, SLC38A2, SLC39A1, SLC39A2, SLC45A1, SLC4A2, SLC4A4, SLC4A7,
SLC7A4, SLC7A6, SLC7A8, SLCO2A1, SMAD4, SMARCA1, SMARCA2, SMPD1, SMPDL3A, SMS, SNAP29, SNAPC3, SNCA, SNRNP27, SNRPB2, SNRPE, SNRPF, SNX18, SNX3, SNX4, SOCS3, SOD2, SOX30, SOX5, SPAG7,
SPO11, SPP2, SPRY2, SPTBN1, SPTLC1, SRP19, SRPK2, SRSF10, SSB, ST3GAL2, STAG1, STAM2, STAP2, STAT1, STAT4, STAT5B, STK10, STK4, STMN2, STOML1, STX1A, STX4, STX8, SUB1, SUCLA2,
SUCO, SULT1E1, SUPT5H, SUV39H1, SYK, SYN1, SYNGR3, SYNJ2, SYT5, TAB2, TACR2, TADA3, TAF10, TAF1B, TAF5, TAF5L, TAGLN2, TANK, TAOK2, TAP2, TARS1, TAX1BP1, TBC1D31, TCAP, TCEA1,
TCF7L2, TCFL5, TCN2, TCOF1, TEK, TERF1, TFAP2B, TFCP2L1, TFEC, TFPI, TGDS, TGFA, TGM3, TH, THBS1, TIMM50, TIMP1, TK1, TKT, TLE5, TLR5, TMA16, TMBIM6, TMED2, TMEFF1,
TMF1, TMSB4X, TNFAIP8, TNFSF13, TNKS2, TNN, TOB2, TOLLIP, TOMM20, TOMM40, TOMM7, TOP2A, TOP2B, TP63, TPI1, TRA2B, TRAF3, TRAP1, TRIM22, TRIM28, TRIM33, TRIO, TRIP10, TRIP13, TRIP6,
TRPC3, TRPS1, TSPAN5, TSPYL4, TSSC4, TUBA3D, TUBGCP3, UBA2, UBAP2L, UBE2A, UBE2B, UBE2E3, UBE2K, UBE4A, UBL3, UBTD1, UBXN1, UCHL3, UGDH, UGP2, UMOD, UNC119, UPK1B, UQCRB, USP15,
USP16, USP19, USP25, USP5, USP6, UST, UTP14A, VAMP7, VBP1, VCP, VDAC1, VDAC2, VDR, VPS4A, VPS52, VRK1, WBP1, WBP4, WDR44, WDR45B, XDH, XPA, XPR1, XRCC4, YEATS4,
YME1L1, ZFAND5, ZNF124, ZNF140, ZNF148, ZNF189, ZNF219, ZNF227, ZNF23, ZNF264, ZNF32, ZNF324, ZNF43, ZNF506, ZNF638, ZPBP

Gene set: 16424041-SuppTable1
Study: PMID:16424041
Link: http://genesigdb.org/genesigdb/signaturedetail.jsp?signatureId=16424041-SuppTable1
